NOTCH T ALL UP SHARMA
Homo sapiens, SignatureDB (Staudt laboratory)

Genes (36):
- ACE
- AGFG1
- ARHGEF10L
- BCAT1
- CA12
- CAD
- CD82
- CEPT1
- CNTNAP2
- CTNND2
- DENND2D
- DSP
- DTX1
- EGR1
- GNL3
- GRWD1
- HES1
- HEYL
- HK2
- IFI16
- IL22
- IL2RA
- LOC644192
- MDN1
- METTL1
- MYBBP1A
- MYC
- MYL4
- NOP2
- NOTCH1
- NOTCH3
- PPAN
- PTCRA
- RRS1
- SHMT1
- SRM
